Organism: Mus musculus
Source: miEAA, GO Annotations indirect mature

microRNAs (19):
mmu-miR-324-3p, mmu-miR-17-5p, mmu-miR-122-5p, mmu-miR-377-3p, mmu-miR-758-3p, mmu-miR-301b-3p, mmu-miR-23b-3p, mmu-miR-1b-5p, mmu-miR-27b-3p, mmu-miR-26a-5p, mmu-miR-425-5p, mmu-miR-19b-3p, mmu-miR-451a, mmu-miR-466o-3p, mmu-miR-146b-5p, mmu-miR-24-3p, mmu-miR-466f-3p, mmu-miR-15a-5p, mmu-miR-466m-3p

microRNA set: brainstem development (GO:0003360)
